# acrodermatitis enteropathica

Organism: Danio rerio
Source: Alliance of Genome Resources disease annotations
Evidence codes: IEA electronic annotation

A metal metabolism disorder characterized by dermatitis around bodily openings and the tips of fingers and toes, alopecia and diarrhea and has material basis in mutation in the SLC39A4 gene that encodes a zinc uptake protein and results in zinc deficiency.

Associated genes (1):
- slc39a4 (solute carrier family 39 member 4): implicated via orthology, IEA based on SLC39A4 (Hsa), Slc39a4 (Mmu)

Identifier: DOID:0050605
Synonyms: Acrodermatitis enteropathica zinc deficiency type; AEZ
Parent terms: is a acrodermatitis; is a metal metabolism disorder; is a Zinc Deficiency
